# ribonucleoside triphosphate catabolic process

Organism: Schizosaccharomyces pombe
Source: Gene Ontology annotations
Aspect: biological process
Evidence codes: IBA biological aspect of ancestor

The chemical reactions and pathways resulting in the breakdown of a ribonucleoside triphosphate, a compound consisting of a nucleobase linked to a ribose sugar esterified with triphosphate on the sugar.

Genes annotated directly (2):
- gda1 (guanosine diphosphatase): involved in, IBA
- ynd1 (apyrase): involved in, IBA

Identifier: GO:0009203
Synonyms: ribonucleoside triphosphate breakdown; ribonucleoside triphosphate catabolism; ribonucleoside triphosphate degradation
Parent terms: is a nucleoside phosphate catabolic process
